DNA binding, bending (GO:0008301)
Homo sapiens, miEAA, GO Annotations indirect mature

microRNAs (631):
hsa-miR-215-5p, hsa-miR-15a-5p, hsa-miR-5011-5p, hsa-miR-545-3p, hsa-miR-100-5p, hsa-miR-4798-5p, hsa-miR-6887-3p, hsa-miR-506-5p, hsa-miR-4439, hsa-miR-3662, hsa-miR-548x-3p, hsa-miR-4701-5p, hsa-miR-4723-3p, hsa-miR-4323, hsa-miR-6890-3p, hsa-miR-3680-3p, hsa-miR-6856-5p, hsa-miR-6081, hsa-miR-181a-5p, hsa-miR-605-3p, hsa-miR-330-5p, hsa-miR-7851-3p, hsa-miR-4278, hsa-miR-452-3p, hsa-miR-5003-3p,
hsa-miR-6848-5p, hsa-miR-3681-3p, hsa-miR-3609, hsa-miR-4692, hsa-miR-5586-3p, hsa-miR-3529-3p, hsa-miR-377-5p, hsa-miR-6815-5p, hsa-miR-1910-3p, hsa-miR-519b-3p, hsa-miR-155-5p, hsa-miR-30c-1-3p, hsa-miR-1244, hsa-miR-6516-3p, hsa-miR-142-3p, hsa-miR-6720-5p, hsa-miR-3924, hsa-miR-519c-3p, hsa-miR-3668, hsa-miR-4727-3p, hsa-miR-4766-3p, hsa-miR-3173-5p, hsa-miR-373-3p, hsa-miR-3667-3p, hsa-miR-302b-5p,
hsa-miR-107, hsa-miR-219a-5p, hsa-miR-548at-5p, hsa-miR-106a-3p, hsa-miR-557, hsa-miR-200a-5p, hsa-miR-17-5p, hsa-miR-139-5p, hsa-miR-4742-5p, hsa-miR-195-5p, hsa-miR-6760-5p, hsa-miR-6744-3p, hsa-miR-2052, hsa-miR-485-5p, hsa-miR-5685, hsa-let-7g-5p, hsa-miR-6835-3p, hsa-miR-204-5p, hsa-miR-507, hsa-miR-5681b, hsa-miR-6784-3p, hsa-miR-4748, hsa-miR-4789-3p, hsa-let-7a-5p, hsa-miR-23a-3p,
hsa-miR-187-5p, hsa-miR-6758-3p, hsa-miR-6786-3p, hsa-miR-5047, hsa-miR-520b-3p, hsa-miR-548t-5p, hsa-miR-548n, hsa-miR-509-3-5p, hsa-miR-6785-5p, hsa-miR-4789-5p, hsa-miR-3160-3p, hsa-miR-1321, hsa-miR-943, hsa-miR-4433b-5p, hsa-miR-6849-3p, hsa-miR-548ah-5p, hsa-miR-512-3p, hsa-miR-4684-5p, hsa-miR-6865-5p, hsa-miR-4325, hsa-miR-3978, hsa-miR-3189-5p, hsa-miR-519a-3p, hsa-miR-1976, hsa-miR-6779-5p,
hsa-miR-223-5p, hsa-miR-4768-5p, hsa-miR-548c-3p, hsa-let-7c-3p, hsa-miR-4757-5p, hsa-miR-4464, hsa-miR-6790-3p, hsa-miR-3928-5p, hsa-miR-138-5p, hsa-miR-30e-3p, hsa-miR-205-5p, hsa-miR-194-5p, hsa-miR-6778-3p, hsa-miR-374b-5p, hsa-miR-6806-3p, hsa-miR-6506-3p, hsa-miR-4269, hsa-miR-6783-5p, hsa-miR-4793-5p, hsa-miR-4328, hsa-miR-558, hsa-miR-7156-3p, hsa-miR-1281, hsa-miR-6086, hsa-miR-32-5p,
hsa-miR-128-3p, hsa-miR-196a-5p, hsa-miR-3174, hsa-miR-4524b-3p, hsa-miR-548aq-3p, hsa-miR-6506-5p, hsa-miR-4738-3p, hsa-miR-1248, hsa-miR-20a-5p, hsa-miR-1827, hsa-miR-335-3p, hsa-miR-3177-5p, hsa-miR-4441, hsa-miR-7161-5p, hsa-miR-1304-5p, hsa-miR-6129, hsa-miR-4458, hsa-miR-766-3p, hsa-miR-508-5p, hsa-miR-877-3p, hsa-miR-6873-5p, hsa-miR-33a-5p, hsa-miR-3689a-3p, hsa-miR-4487, hsa-miR-4758-3p,
hsa-miR-125a-3p, hsa-miR-372-3p, hsa-miR-8084, hsa-miR-4452, hsa-miR-6881-3p, hsa-miR-211-5p, hsa-miR-4424, hsa-miR-3919, hsa-miR-302d-3p, hsa-miR-6715b-3p, hsa-miR-4425, hsa-miR-548a-3p, hsa-miR-6827-5p, hsa-miR-4667-3p, hsa-miR-3941, hsa-miR-548j-3p, hsa-miR-141-5p, hsa-miR-6726-5p, hsa-miR-625-5p, hsa-miR-21-5p, hsa-miR-365a-5p, hsa-let-7e-5p, hsa-miR-30a-3p, hsa-miR-2467-3p, hsa-miR-6798-5p,
hsa-miR-324-5p, hsa-miR-627-3p, hsa-miR-192-5p, hsa-miR-4300, hsa-miR-940, hsa-miR-582-5p, hsa-miR-106a-5p, hsa-miR-4790-3p, hsa-miR-370-3p, hsa-miR-3199, hsa-miR-619-5p, hsa-miR-3192-5p, hsa-miR-7-5p, hsa-miR-6824-3p, hsa-miR-33b-3p, hsa-miR-30a-5p, hsa-miR-6769b-3p, hsa-miR-181d-5p, hsa-miR-1236-3p, hsa-miR-4720-3p, hsa-miR-3613-3p, hsa-miR-185-3p, hsa-miR-520d-5p, hsa-miR-26a-5p, hsa-miR-544b,
hsa-miR-135b-5p, hsa-miR-6878-5p, hsa-let-7c-5p, hsa-miR-6830-3p, hsa-miR-6764-3p, hsa-miR-362-3p, hsa-miR-4646-3p, hsa-miR-6829-3p, hsa-miR-346, hsa-miR-6824-5p, hsa-miR-4728-5p, hsa-miR-520c-3p, hsa-miR-4284, hsa-miR-4775, hsa-miR-3185, hsa-miR-1179, hsa-miR-6871-5p, hsa-miR-190a-3p, hsa-miR-511-3p, hsa-miR-6779-3p, hsa-miR-181c-5p, hsa-miR-135a-5p, hsa-miR-326, hsa-miR-4689, hsa-miR-4724-5p,
hsa-miR-6739-5p, hsa-miR-759, hsa-miR-4772-3p, hsa-miR-7152-5p, hsa-miR-1343-5p, hsa-miR-2355-5p, hsa-miR-5580-3p, hsa-miR-3150b-3p, hsa-miR-877-5p, hsa-miR-548f-3p, hsa-miR-3622a-3p, hsa-miR-4510, hsa-miR-4418, hsa-miR-222-5p, hsa-miR-1226-3p, hsa-miR-764, hsa-miR-892c-5p, hsa-miR-520h, hsa-miR-509-5p, hsa-miR-6127, hsa-miR-3664-5p, hsa-miR-6514-3p, hsa-miR-363-3p, hsa-miR-548p, hsa-miR-4446-5p,
hsa-miR-3122, hsa-miR-526b-3p, hsa-miR-520g-3p, hsa-miR-548u, hsa-miR-6857-3p, hsa-miR-543, hsa-miR-708-5p, hsa-miR-19b-1-5p, hsa-miR-8052, hsa-miR-3136-5p, hsa-miR-6799-5p, hsa-miR-4756-5p, hsa-miR-329-5p, hsa-miR-519d-3p, hsa-miR-6072, hsa-miR-6758-5p, hsa-miR-33b-5p, hsa-miR-6729-3p, hsa-miR-6516-5p, hsa-miR-4445-5p, hsa-miR-6895-5p, hsa-miR-18a-3p, hsa-miR-296-5p, hsa-miR-891b, hsa-let-7f-5p,
hsa-miR-6805-5p, hsa-miR-548l, hsa-miR-4436a, hsa-miR-20a-3p, hsa-miR-4270, hsa-miR-302c-5p, hsa-miR-10a-3p, hsa-miR-19b-3p, hsa-miR-758-3p, hsa-miR-500a-5p, hsa-miR-191-3p, hsa-miR-6870-3p, hsa-miR-222-3p, hsa-miR-6888-3p, hsa-miR-5581-5p, hsa-miR-15b-5p, hsa-let-7g-3p, hsa-miR-150-5p, hsa-miR-20b-5p, hsa-miR-19a-5p, hsa-miR-6891-3p, hsa-miR-612, hsa-miR-7108-5p, hsa-miR-302c-3p, hsa-miR-6857-5p,
hsa-miR-5089-5p, hsa-miR-8059, hsa-miR-6868-3p, hsa-miR-3183, hsa-miR-148b-3p, hsa-miR-181b-5p, hsa-miR-23c, hsa-miR-525-5p, hsa-miR-5699-5p, hsa-miR-6847-5p, hsa-miR-4709-3p, hsa-let-7a-3p, hsa-miR-202-3p, hsa-miR-652-3p, hsa-miR-302d-5p, hsa-miR-561-3p, hsa-miR-6869-5p, hsa-miR-4694-3p, hsa-miR-6749-3p, hsa-miR-320a-3p, hsa-miR-153-3p, hsa-miR-4782-3p, hsa-miR-3143, hsa-miR-7112-5p, hsa-miR-5193,
hsa-miR-5006-3p, hsa-miR-1468-3p, hsa-miR-6860, hsa-miR-4450, hsa-miR-335-5p, hsa-miR-16-1-3p, hsa-miR-4675, hsa-miR-4643, hsa-miR-4261, hsa-let-7d-5p, hsa-miR-93-5p, hsa-miR-6859-5p, hsa-miR-661, hsa-miR-3191-5p, hsa-miR-3152-3p, hsa-miR-4763-3p, hsa-miR-153-5p, hsa-miR-4668-3p, hsa-miR-629-3p, hsa-miR-490-3p, hsa-miR-1245b-3p, hsa-miR-6846-5p, hsa-miR-30b-3p, hsa-miR-3148, hsa-miR-1183,
hsa-miR-212-5p, hsa-miR-4485-5p, hsa-miR-6165, hsa-miR-6769a-3p, hsa-miR-1913, hsa-miR-6802-3p, hsa-miR-7151-3p, hsa-miR-548aj-3p, hsa-miR-19b-2-5p, hsa-miR-6090, hsa-let-7b-5p, hsa-miR-6830-5p, hsa-miR-920, hsa-miR-6741-3p, hsa-miR-6799-3p, hsa-miR-6832-3p, hsa-miR-495-3p, hsa-miR-648, hsa-miR-571, hsa-miR-410-3p, hsa-miR-1296-3p, hsa-miR-4690-3p, hsa-miR-3916, hsa-miR-4779, hsa-miR-4471,
hsa-miR-4500, hsa-miR-939-5p, hsa-miR-31-5p, hsa-miR-6862-3p, hsa-miR-92a-3p, hsa-miR-4659a-5p, hsa-miR-548e-5p, hsa-miR-501-5p, hsa-miR-17-3p, hsa-miR-520a-5p, hsa-miR-5196-3p, hsa-miR-139-3p, hsa-miR-302e, hsa-miR-4460, hsa-miR-6858-5p, hsa-miR-149-3p, hsa-miR-3125, hsa-let-7f-1-3p, hsa-miR-548az-3p, hsa-miR-6883-5p, hsa-miR-4749-3p, hsa-miR-186-3p, hsa-miR-450a-1-3p, hsa-miR-6733-5p, hsa-miR-4784,
hsa-miR-6133, hsa-miR-4686, hsa-miR-6754-5p, hsa-miR-4733-3p, hsa-miR-26b-5p, hsa-miR-765, hsa-miR-4275, hsa-miR-22-3p, hsa-miR-6499-3p, hsa-miR-660-3p, hsa-miR-186-5p, hsa-miR-7-1-3p, hsa-miR-6894-3p, hsa-miR-520a-3p, hsa-miR-4739, hsa-miR-6715b-5p, hsa-miR-24-3p, hsa-miR-1273h-5p, hsa-miR-1277-5p, hsa-miR-200a-3p, hsa-miR-600, hsa-miR-329-3p, hsa-miR-455-3p, hsa-miR-6511a-5p, hsa-let-7i-5p,
hsa-miR-34c-3p, hsa-miR-6766-3p, hsa-miR-6878-3p, hsa-miR-7974, hsa-miR-2276-5p, hsa-miR-1237-3p, hsa-miR-92b-3p, hsa-miR-760, hsa-miR-6892-3p, hsa-miR-548ar-3p, hsa-miR-6515-3p, hsa-miR-1228-3p, hsa-miR-29b-3p, hsa-miR-3153, hsa-miR-4793-3p, hsa-miR-548av-3p, hsa-miR-7106-5p, hsa-miR-3622b-3p, hsa-miR-98-3p, hsa-miR-4722-3p, hsa-miR-4668-5p, hsa-miR-5195-5p, hsa-miR-1301-3p, hsa-miR-6780a-5p, hsa-miR-196a-3p,
hsa-miR-642a-5p, hsa-miR-374a-5p, hsa-miR-4707-3p, hsa-miR-552-3p, hsa-miR-219a-1-3p, hsa-miR-25-3p, hsa-miR-5589-5p, hsa-miR-6728-3p, hsa-miR-3123, hsa-miR-493-5p, hsa-miR-4731-5p, hsa-miR-548am-3p, hsa-miR-16-5p, hsa-miR-450b-5p, hsa-miR-3934-5p, hsa-miR-4262, hsa-miR-328-3p, hsa-miR-663b, hsa-miR-302f, hsa-miR-218-5p, hsa-miR-6873-3p, hsa-miR-524-5p, hsa-miR-639, hsa-miR-1233-3p, hsa-miR-520d-3p,
hsa-miR-196b-5p, hsa-miR-3611, hsa-miR-30c-5p, hsa-miR-623, hsa-miR-125b-5p, hsa-miR-548ae-3p, hsa-miR-591, hsa-miR-670-3p, hsa-miR-642b-3p, hsa-miR-300, hsa-miR-4324, hsa-miR-122-3p, hsa-miR-130a-5p, hsa-miR-483-5p, hsa-miR-603, hsa-miR-6513-5p, hsa-miR-491-5p, hsa-miR-4722-5p, hsa-miR-6792-3p, hsa-miR-27b-3p, hsa-miR-513b-5p, hsa-miR-4638-5p, hsa-miR-5688, hsa-miR-216a-3p, hsa-miR-6753-5p,
hsa-miR-133b, hsa-miR-4673, hsa-miR-103a-3p, hsa-miR-6855-3p, hsa-miR-296-3p, hsa-miR-23b-3p, hsa-miR-486-3p, hsa-miR-6727-3p, hsa-miR-3119, hsa-miR-449a, hsa-miR-6817-3p, hsa-miR-5692a, hsa-miR-374c-3p, hsa-miR-6872-3p, hsa-miR-1224-3p, hsa-miR-939-3p, hsa-miR-548ah-3p, hsa-miR-4797-5p, hsa-miR-548o-3p, hsa-miR-127-5p, hsa-miR-1252-3p, hsa-miR-452-5p, hsa-miR-7-2-3p, hsa-miR-633, hsa-miR-518c-5p,
hsa-miR-3913-5p, hsa-miR-484, hsa-miR-3187-5p, hsa-miR-4778-3p, hsa-miR-1292-5p, hsa-miR-4755-5p, hsa-miR-3120-5p, hsa-miR-1911-3p, hsa-miR-642a-3p, hsa-miR-6821-3p, hsa-miR-4645-5p, hsa-miR-548az-5p, hsa-miR-124-3p, hsa-miR-200b-5p, hsa-miR-130b-3p, hsa-miR-185-5p, hsa-miR-6747-3p, hsa-miR-490-5p, hsa-miR-4744, hsa-miR-203a-3p, hsa-miR-6791-3p, hsa-miR-1304-3p, hsa-miR-193b-3p, hsa-miR-365b-5p, hsa-let-7b-3p,
hsa-miR-6833-3p, hsa-miR-887-5p, hsa-miR-8485, hsa-miR-3689b-3p, hsa-miR-30c-2-3p, hsa-miR-34a-5p, hsa-miR-1285-3p, hsa-miR-1247-3p, hsa-miR-5000-3p, hsa-miR-324-3p, hsa-miR-98-5p, hsa-miR-3688-3p, hsa-miR-7978, hsa-miR-671-5p, hsa-miR-331-3p, hsa-miR-6128, hsa-miR-1207-5p, hsa-miR-4257, hsa-miR-4297, hsa-miR-6788-5p, hsa-miR-5591-5p, hsa-miR-4659b-5p, hsa-miR-3120-3p, hsa-miR-367-3p, hsa-miR-3650,
hsa-miR-106b-5p, hsa-miR-4691-5p, hsa-miR-6130, hsa-miR-6721-5p, hsa-miR-4509, hsa-miR-7110-3p, hsa-miR-6789-5p, hsa-miR-744-5p, hsa-miR-4682, hsa-miR-148a-3p, hsa-miR-129-5p, hsa-miR-4433b-3p, hsa-miR-595, hsa-miR-193a-3p, hsa-miR-508-3p, hsa-miR-6807-5p, hsa-miR-4286, hsa-miR-486-5p, hsa-miR-3612, hsa-miR-650, hsa-miR-6809-3p, hsa-miR-3175, hsa-miR-4477a, hsa-miR-4804-3p, hsa-miR-4641,
hsa-miR-466, hsa-let-7a-2-3p, hsa-miR-5189-5p, hsa-miR-145-5p, hsa-miR-32-3p, hsa-miR-4513, hsa-miR-4741, hsa-miR-4796-3p, hsa-miR-1307-3p, hsa-miR-154-5p, hsa-miR-588, hsa-miR-30d-3p, hsa-miR-4514, hsa-miR-4252, hsa-miR-381-3p, hsa-miR-520e-3p, hsa-miR-92a-1-5p, hsa-miR-548e-3p, hsa-miR-6809-5p, hsa-miR-302a-3p, hsa-miR-6512-3p, hsa-miR-4699-3p, hsa-miR-378a-3p, hsa-miR-6502-3p, hsa-miR-3677-5p,
hsa-miR-1200, hsa-miR-3689c, hsa-miR-1297, hsa-miR-302b-3p, hsa-miR-183-3p, hsa-miR-1184
